# MDAMB435S

Organism: Homo sapiens
Source: Harmonizome dataset CCLE Cell Line Gene CNV Profiles
Set type: cell line
Association: gene-cell line associations by copy number variation of gene across cell lines
Measurement: copy number variation by microarray

This cell line was originally described as a spindle shaped variant of the parental MDA-MB-435 strain isolated from the pleural effusion of a 31 year old female with metastatic, ductal adenocarcinoma of the breast. However, recent studies have reported that this line is cross-contaminated with is the M14 melanoma line. (BRENDA Tissue and Enzyme Source Ontology, BTO_0003941)

High copy number (824):
ZNF717, UBE2Q2, STRIP2, RNA5SP411, LINC02167, UBE2MP1, MIR335, CPA1, CEP41, MESTIT1, MEST, KLF14, CPA2, SSMEM1, TSGA13, CPA5, CPA4, COPG2, MIR29B1, MIR29A, LINC-PINT, MKLN1, SMKR1, KLHDC10, TMEM209,
MIR182, MIR183, RNA5SP244, MIR96, UBE2H, NRF1, IRX5, CRNDE, IRX6, MMP2, CBX6, NPTXR, DNAL4, FAM227A, CBY1, JOSD1, SUN2, TOMM22, GTPBP1, DMC1, DDX17, KDELR3, KCNJ4, APOBEC3A, GNAO1-AS1,
LOC283856, CBX7, APOBEC3H, APOBEC3F, APOBEC3G, MIR3935, CCDC102A, COQ9, POLR2C, DOK4, CCL17, CIAPIN1, CX3CL1, CCL22, ADGRG5, KIFC3, CAPNS2, LPCAT2, KATNB1, DRC7, CIMAP1B, ADGRG3, ADGRG1, LMBRD1, USB1,
ZNF319, MMP15, CFAP263, SETD6, GOT2, NDRG4, GINS3, SPMIP8, CFAP20, SNORA50A, SNORA46, SLC38A7, CNGB1, CPNE2, SLC12A3, HERPUD1, CETP, NLRC5, MT4, MT3, OGFOD1, AMFR, BBS2, NUDT21, MT2A,
MT1DP, MT1M, MT1JP, MT1E, MT1L, MT1A, MT1F, MT1B, MT1H, MT1X, MT1IP, MT1G, ZC3HC1, PSME3IP1, PRSS54, APOBEC3A_B, DNPEP, GNAO1, RESP18, CDC50A, COX7A2, LOC100506804, COL12A1, APOBEC3C, APOBEC3D,
MIR4282, ARL2BP, RSPRY1, COL9A1, COL19A1, CES5A, SLC6A2, CES1P2, MAFF, PLLP, CD109, KHDC3L, DDX43, EEF1A1, OOEP, SLC17A5, DPPA5, KHDC1L, KHDC1, KCNQ5-AS1, TMEM184B, CSNK1E, CSNK2A2, CNOT1, MIR138-2,
NUP93, CDH8, FILIP1, OR1G1, PTPRN, MIR153-1, DNAJB2, TUBA4A, GLB1L, STK16, TUBA4B, ANKZF1, OR1A2, OR1D5, SENP6, MIR1253, FAM135A, APOOP5, CGAS, MTO1, SLC16A8, PICK1, BAIAP2L2, KCNQ5, OGFRL1,
OR1D2, OR1E2, OR1A1, ASPA, OR3A3, SPATA22, OR1E1, OR3A2, OR3A1, OR3A4P, LOC339166, DERL2, C1QBP, MYO6, WSCD1, CLUH, PAFAH1B1, SENP3-EIF4A1, SNORA67, SNORD10, EIF4A1, SNORA48, SENP3, TNFSF13, MPDU1,
CD68, SOX15, MNT, SGSM2, SRR, TSR1, SNORD91B, SNORD91A, ATP1B2, SDHAF4, ZNF654, C3orf38, METTL16, RAP1GAP2, HASPIN, ITGAE, LINC00472, MIR30C2, MIR30A, LOC146481, OR1D4, SLC25A51P1, TRPV3, LOC728392, MIS12,
SLC52A1, ZNF232, ZFP3, RPAIN, NUP88, NLRP1, TNFSF12, TNFSF12-TNFSF13, SLC35G6, POLR2A, NLGN2, CHRNB1, ZBTB4, SPEM1, SPEM2, TMEM102, FGF11, ZNF594, USP6, PLSCR3, SCIMP, LOC100130950, TMEM256-PLSCR3, TNK1, TMEM256,
SLC2A4, C17orf100, ALOX15P1, MIR4520-2, MIR4520-1, GPS2, NEURL4, ACAP1, EIF5A, SLC13A5, YBX2, LOC100130700, SAT2, FXR2, TXNDC17, MED31, SHBG, FBXO39, XAF1, HTR1F, KIAA0753, CGGBP1, TAX1BP3, P2RX5, P2RX5-TAX1BP3,
EMC6, ATP2A3, SHPK, IMPG1, P2RX1, PIMREG, AIPL1, TRPV1, SMAP1, PITPNM3, LOC283914, B3GAT2, CYB5D2, INCA1, CAMTA2, SPAG7, ENO3, KIF1C, RTN4RL1, MIR324, ACADVL, ELP5, CLDN7, CTDNEP1, PHF23,
GABARAP, DVL2, RABEP1, ALOX12P2, TEKT1, MINDY2, HSP90AB4P, SLTM, PLD2, GLTPD2, PSMB6, DHX33, ZNF280D, MIR548A2, LGSN, UBE2G1, ZZEF1, ARHGAP24, OVCA2, DPH1, MIR132, MIR212, HIC1, ANKFY1, SLC2A11,
DERL3, CTNS, VPREB3, CHCHD10, C22orf15, ZNF70, NCBP3, MED11, ARRB2, FAM81A, CAMKK1, PELP1, LINC00207, RTL6, C17orf107, CHRNE, RNF167, GP1BA, PFN1, SLC25A11, VMO1, SHISAL1, ZMYND15, DLG4, ASGR1,
TP53, GCNT3, MMP11, SLC16A11, CLEC10A, GTF2A2, SMARCB1, BNIP2, TM4SF5, CXCL16, ALDH1A2, MIR5688, MIR548W, PNPLA3, PNPLA5, SAMM50, AQP9, EFCAB6-AS1, MINK1, MCAT, BIK, MPPED1, RNF111, PLA2G6, MIR4273,
LOC145783, SMTNL2, MIR2116, LDHAL6B, TEX9, MNS1, SGSM3, TTLL1, LOC284009, RGL4, MIR33A, LINC00229, TTLL12, MAGI1-AS1, TSPO, SACK1F, LOC100130899, ASGR2, EFCAB6, LINC00960, FRG2C, PARVG, CCNB2, CADM2-AS2, RNASEK-C17orf49,
MIR497, LOC100506713, MIR195, BCL6B, ALOX12, BACC1, MIR497HG, SLC16A13, RNASEK, FOXB1, HTR1B, ADAM10, LRIG1, POU1F1, CHMP2B, MIR4795, KHDRBS2, PHETA2, NAGA, RFX7, MIR22HG, TLCD2, MIR22, SULT4A1, CHADL,
RSL24D1, PACSIN2, MYBBP1A, GGT6, SPNS3, MIR3183, CES5AP1, MYO1E, TIMM22, MCHR1, SCARF1, PRPF8, RILP, ZDHHC8BP, GUSBP11, MAGI1, MYO1C, SMG6, PTP4A1, PHF3, FAM86DP, IGLL1, GRAP2, ADSL, NOL12,
SPNS2, CYTH4, TNRC6B, MIR1324, PARVB, SMDT1, NDUFA6, KCTD11, TMEM95, ELFN2, MIR1281, SERPINF1, SERPINF2, WDR81, ATP5MGL, ARFGAP3, MIR628, BHLHA9, POLR2M, NEDD4, TCF12, PIERCE2, MIR4766, ST13, L3MBTL2,
DOC2B, SLC43A2, WBP2NL, SCUBE1, CRK, CCDC134, ALOX15, SEPTIN3, LINC00926, ENTHD1, LIPC, MIR4272, DNAJB7, RNU12, MYZAP, CYB5R3, GCOM1, LGALS1, KBTBD8, SH3BP1, DNAAF4, LGALS2, CDC42EP1, MIR659, MIR658,
PDXP, GALR3, ANKRD54, SMYD4, EIF3L, RBX1, SLC25A26, VGLL3, NFAM1, PHF5A, TOB2, PIGB, H1-0, GCAT, TNFRSF13C, PDGFB, SHISA8, POLDIP3, YWHAE, SMIM45, CENPM, TRIOBP, IRAK1BP1, A4GALT, TRARG1,
HMGN3-AS1, CCPG1, RANGAP1, C22orf46P, ATF4, RPS19BP1, ABR, CACNA1I, LOC653486, EP300, CGNL1, DNAAF4-CCPG1, SUCLG2, MFNG, XPNPEP3, CARD10, ELOVL4, GGA1, TTK, SOX10, MIR4534, POLR2F, PYGO1, POLR3H, PRTG,
SH3BGRL2, ACO2, CSDC2, PMM1, OGFRP1, TEF, MIEF1, SNORD83B, SNORD83A, SNORD43, SNORD139, RPL3, SLC25A17, RAB27A, TAB1, LOC100506472, MGAT3, TCF20, SYNGR1, PHIP, MRTFA, HMGN3, LCA5, PITPNA-AS1, PITPNA,
SREBF2, INPP5K, SNU13, DBIL5P, TLCD3A, GEMIN4, MRM3, LOC100506388, EBLN2, LOC400927, LINC00870, ADGRB3, BCR, RPA1, GBE1, C22orf23, MICALL1, CNTN3, DESI1, XRCC6, TRG-AS1, LIAT1, ZC3H7B, ROBO1, NXN,
DRICH1, MEI1, CYP2D6, CYP2D7, NDUFA6-DT, LINC01621, RPH3AL, SHQ1, RFLNB, MIR1284, GPR27, PROK2, EIF4E3, ADNP, DPM1, KCNG1, MOCS3, BCAS4, TAFA1, GXYLT2, PPP4R2, RYBP, RRP7BP, TAFA4, BCKDHB,
PDZRN3, PCNP, TRMT10C, FOXP1, NXNL1, BST2, TMEM221, MVB12A, PLVAP, ROBO2, LINC00882, ZFP64, MIR3136, TMF1, LNP1, ZBTB11-AS1, RPL24, ZBTB11, CCDC54, TUSC7, PDCL3P4, CDC50CP, UBA3, COL25A1, COL8A1,
EOGT, CEP97, NXPE3, TOMM70, FRMD4B, ARB2BP, IMPG2, MIR198, FSTL1, SENP7, NFKBIZ, LOC152225, LMOD3, ARL6IP5, TMEM45A, NIT2, ALCAM, LRRC58, NR1I2, GSK3B, NFATC2, MIR3194, GPR156, B4GALT4, UPK1B,
IGSF11-AS1, MIR3921, TBC1D23, GTPBP8, ZPLD1, CD86, CFAP91, CBLB, DUBR, COX17, POPDC2, ARHGAP31, PLA1A, ABI3BP, PRR5, ADPRH, TMEM39A, CD80, TIMMDC1, POGLUT1, NDUFB4, RABL3, HGD, TEX55, GTF2E1,
MAGEA8, SIDT1, MIR4446, SPICE1, CFAP44-AS1, CFAP44, RMP64, CIP2A, CASR, NECTIN3, NECTIN3-AS1, ILDR1, POLQ, DTX3L, MIX23, CSTA, WDR5B, FAM162A, HCLS1, DRD3, ZNF80, QTRT2, RETNLB, TRAT1, CIMIP1,
DIP2C, PARP14, CMSS1, LINC01205, DPPA4, FILIP1L, PARP15, ZBED2, LINC00635, HHLA2, MYH15, PLCXD2, OR5H14, OR5H1, OR5AC2, NAA50, OR5H15, GABRR3, USF3, IFT57, CADM2, CD96, CD200R1L, CD200R1, MIR567,
C3orf52, GCSAM, ATP6V1A, SLC15A2, EAF2, PARP9, ARGFX, KPNA1, OR5H6, STXBP5L, TAGLN3, ABHD10, TMPRSS7, MIR568, TIGIT, SLC49A4, LOC100129550, GUCA1C, SLC35A5, PHLDB2, MIR4796, SLC9C1, LINC00488, C3orf85, DPPA2,
LINC00636, ZDHHC23, CCDC191, HSPBAP1, DZIP3, ZBTB20-AS1, OR5K1, OR5K2, CLDND1, GPR15, THOC3, CPOX, ST3GAL6-AS1, BOC, CD47, CCDC80, SEC22A, ARL6, BTLA, CD200, IQCB1, GOLGB1, OR5K4, OR5H2, GAP43,
PDIA5, FBXO40, OR5K3, SEMA5B, ATG3, RIOX2, BBX, CRYBG3, VPS53, GRAMD1C, HACD2, MYLK-AS1, ST3GAL6, ADCY5, FAM86HP, LSAMP, MITF, DCBLD2, MYLK, CCDC14, ROPN1, MIR3134, MUC13, UMPS

Low copy number (106):
MIR4497, GLTP, PARM1, MGST3, TCHP, TRPV4, SCML2, RNF152, ESRRG, TBCK, LINC01060, LINC00665, MMP23B, SLC35E2B, MAN2A1, MTCH1, STAG1, MMP23A, IGSF21, RNH1, PKP3, PTDSS2, SIGIRR, NLRP6, PGGHG,
IFITM5, CKMT1A, CAD, IFITM1, IFITM2, IFITM3, DNAJC6, CDK11A, CDK11B, SLC35E2A, OR2T10, OR2T11, PDK3, LCE1E, LCE1D, B4GALNT4, ANO9, CATSPER2, FBXL7, TMTC2, HSPA13, DOCK1, HLA-DPB1, RBM11, SAMSN1-AS1,
LOC388813, GOLGA8S, RGS6, CREG2, PSMD13, SAMSN1, ABCC13, LIPI, NRIP1, OR52N1, OR52N5, BET1L, CIMAP1A, RIC8A, SIRT3, NAIP, GUSBP9, GOLM2, ANK2, CCL24, LINC00333, OR4C11, CCL3L3, CCL3L1, RIMS1,
MIR99AHG, CSMD3, FBXO15, C18orf63, TIMM21, CYB5A, ZNF407-AS1, CNDP1, CNDP2, USP25, SMIM21, PTGR3, TSHZ1, DIPK1C, LOC100131655, DAZ2, LINC00908, ZNF236, SLC44A5, BOD1L2, ST8SIA3, GALR1, OR51A7, SLC66A2, TXNL4A,
HSBP1L1, SALL3, UGT2B28, ZNF516, LOC339298, ZMAT4
